Organism: Homo sapiens
Source: Human Protein Atlas

Genes (2):
- DHPS (deoxyhypusine synthase)
- DOHH (deoxyhypusine hydroxylase)

Gene class: Hypusine biosynthesis
